# HOXA2 (homeobox A2)

Organism: Homo sapiens
Source: ChEA3 tissue library, pancreas
Content: genes co-expressed with the factor in samples of this tissue

Co-expressed genes (300):
HOXA3, KCNJ4, AC234582.2, CRNN, LYPD2, UPK2, SLC1A3, FLG, DDX27, KDM1A, E2F8, KRT8, HOXA1, KIF20A, TESMIN, PORCN, KRT18, TRAV30, DSN1, TRAV33, LBX2, CLIC5, E2F1, KRT18P44, GALR2,
KRT19P1, KIF18A, UHRF1, SNX5, KRT8P14, PRC1, FANCI, MSX2, GINS1, SQLE, TICRR, NR2F2, LMNB1, FAHD2P1, PIMREG, AJUBA, EZH2, RAD54L, RP11-261C10.7, MCM3, DTL, KIF2C, CKAP2, CCNA2, CSE1L,
TMIE, FTSJ1, KRT8P1, KIFC1, HJURP, MGME1, LMNB2, MYBL2, CDK1, NCAPH, NFE2L3, TMPO, CDCA8, ZBTB12, SHCBP1, AHCY, PHLDA1, ZNF488, DONSON, CCNF, KIF11, KRT8P24, MCM6, NCAPD2, UBQLN4,
DIRAS3, TK1, CDK2, CIT, AURKA, MCM10, KRT8P50, CKAP2L, ASIC1, HOXA7, ORC1, PCNA, DNAAF5, KRT8P6, KRT8P23, HOXB2, CABLES2, EXO1, CTXN1, NUSAP1, DLGAP5, BCL2L12, ESPL1, KRT8P21, RP11-80H5.5,
KHSRP, CCNE1, CDCA2, KRT8P9, FOXM1, NCAPG, SIX4, KIF4A, KIF23, BZW2, ADORA2B, TEDC2, RAB34, ZWINT, BORA, TROAP, AHCYP4, KRT8P3, HOXA5, DDX12P, LIFR, DNMT3B, H2AX, NHLRC4, CDC45,
DHFR, NCAPG2, RACGAP1, KRT18P45, FXYD7, BUB1, DSCC1, KIF14, CDCA7L, CENPA, CDC6, KIF22, WDHD1, GTSE1, KRT89P, HDGF, RALY, HOXA4, RP11-40F6.1, SPAG5, KRT18P9, STOX1, RCC2, KRT8P17, KRT8P37,
PRR11, SACK1D, CEP55, EME1, KRT8P33, ACOT7, BIRC5, CENPO, FZD2, KCTD5, DEPDC1, AC243687.1, KRT18P48, KREMEN2, INCENP, TPX2, NSDHL, SLX1B, NR2F6, KMT5A, CDC25A, PLK4, ASXL1, CDCA5, BUB1B,
SRSF2, KRT8P7, NDC80, HASPIN, MYOF, MSH2, KRT18P33, STIL, PSRC1, CBX3, LIG1, IGF2BP2, TIMELESS, SAE1, FIGNL1, BDNF, CRABP2, MCIDAS, KRT19P3, TCF19, GRID1, DIAPH3, RTN4R, CIP2A, SPC24,
CDC20, RUVBL2, MCM7, POLQ, BLM, KRT18P66, ATAD2, LRRC71, KIF18B, ARHGAP11A, CTD-2313D3.1, NEK2, KRT18P42, UBE2C, CDC25B, TTK, CDT1, SMC4, PLK1, RAD51, HNRNPAB, E2F7, SERTAD2, FAM187A, CENPH,
HOXA11, PRRG1, NUF2, KRT8P8, MELK, CDCA3, IQGAP3, MCM2, CACNG6, MCM8, PACSIN3, TMEM169, FEN1, CDCA4, THOC3, ASPM, FBXW9, EFEMP1, CHAF1A, NSD2, TOP2A, KAZALD1, MCM4, HRCT1, CDCA7,
EBP, LBR, AUNIP, JPT1, RAD51AP1, SPRR3, MRGBP, CDC25C, TRAP1, UNG, ADSS2, UNC5A, HROB, CENPI, KRT18P28, ANLN, IGFBP6, RUMY1, AKT1S1, RFWD3, TACC3, KRT18P68, ATIC, TRIP13, KRT8P4,
FOXD2, KRT8P20, CDK16, PEDS1-UBE2V1, TAF4, C1orf226, SPDL1, LRRC46, NTF3, KRT18P37, RRM2, SPIN4, RP11-184C23.1, NRM, KPNA2, NASP, CPSF4, CHEK1, ORAI1, SLC16A13, SMS, SKP2, KRT8P19, RMI2, FBXO5
